positive regulation of protein export from nucleus
Candida albicans SC5314, Gene Ontology annotations

Any process that activates or increases the frequency, rate or extent of directed movement of proteins from the nucleus into the cytoplasm.

Identifier: GO:0046827
Synonyms: positive regulation of protein export from cell nucleus; positive regulation of protein export out of nucleus; positive regulation of protein transport from nucleus to cytoplasm; positive regulation of protein-nucleus export; up regulation of protein export from nucleus; up-regulation of protein export from nucleus
Parent terms: is a positive regulation of nucleocytoplasmic transport; is a regulation of protein export from nucleus; is a positive regulation of intracellular protein transport
Regulates: positively regulates protein export from nucleus
Aspect: biological process
Evidence codes: IEA electronic annotation

Genes annotated directly: acts upstream of or within, IEA (6):
- BCY1 (cAMP-dependent protein kinase regulatory subunit)
- CAALFM_C702780WA (Ran guanyl-nucleotide exchange factor)
- CDC5 (polo kinase)
- RNA1 (GTPase-activating protein)
- SKY1
- TPK2 (cAMP-dependent protein kinase catalytic subunit)
